Gene set: nuclear body (GO:0016604)
Species: Caenorhabditis elegans
Database: WormEnrichr library GO Cellular Component 2018
Set type: genes annotated to a Gene Ontology cellular component

Genes (28):
- C06E1.9 (ASCC2 family CUE domain-containing protein)
- cpf-2 (RRM domain-containing protein)
- cyn-11 (Peptidyl-prolyl cis-trans isomerase 11)
- exc-7 (RRM domain-containing protein)
- fib-1 (rRNA 2'-O-methyltransferase fibrillarin)
- him-6 (RecQ-like DNA helicase blm-1)
- let-756 (Protein let-756)
- parn-2 (Target of EGR1 protein 1)
- pfs-2 (pre-mRNA 3' end processing protein pfs-2)
- pqbp-1.1 (WW domain-containing protein)
- rbd-1 (RRM domain-containing protein)
- rsp-2 (putative splicing factor, arginine/serine-rich 2)
- rsp-3 (putative splicing factor, arginine/serine-rich 3)
- rsp-4 (putative splicing factor, arginine/serine-rich 4)
- rsp-6 (putative splicing factor, arginine/serine-rich 6)
- rsr-2 (SRRM2 protein homolog rsr-2)
- sop-2 (Polycomb protein sop-2;SAM domain-containing protein)
- sor-1 (Sop-2-related protein 1)
- sup-12 (RRM domain-containing protein)
- sut-2 (Zinc finger CCCH domain-containing protein 14)
- sut-6 (FHA domain-containing protein)
- syd-9 (Zinc finger protein syd-9)
- sydn-1 (Synaptic defective enhancer 1)
- tdpt-1 (5'-tyrosyl-DNA phosphodiesterase)
- uaf-1 (Splicing factor U2AF 65 kDa subunit)
- unc-75 (RRM domain-containing protein)
- vab-23 (C4H2-type domain-containing protein)
- Y57G11A.5 (RRM domain-containing protein)
